microRNA set: antifungal humoral response (GO:0019732)
Species: Rattus norvegicus
Database: miEAA, GO Annotations indirect mature

microRNAs (1):
- rno-miR-195-5p
